Organism: Drosophila melanogaster
Source: Alliance of Genome Resources disease annotations
Evidence codes: IEA electronic annotation

Associated genes (1):
- ND-42 (NADH dehydrogenase (ubiquinone) 42 kDa subunit): implicated, CEC (P{TRiP.HM05104}unspecified) PMID:23509070 | implicated via orthology, IEA based on NDUFA10 (Hsa)

Disease: nuclear type mitochondrial complex I deficiency 22
A nuclear type mitochondrial complex I deficiency that has material basis in homozygous or compound heterozygous mutation in the NDUFA10 gene on chromosome 2q37.3.
Identifier: DOID:0112069
Synonyms: MC1DN22; NDUFA10-related condition
Parent terms: is a autosomal recessive disease; is a nuclear type mitochondrial complex I deficiency
